# GO0004091 carboxylesterase activity

Organism: Mus musculus
Source: miEAA, miRWalk GO mature

microRNAs (11):
mmu-miR-758-3p, mmu-miR-149-5p, mmu-miR-9-5p, mmu-miR-15a-5p, mmu-miR-301b-3p, mmu-miR-17-5p, mmu-miR-223-3p, mmu-miR-34b-5p, mmu-let-7b-5p, mmu-miR-7b-5p, mmu-miR-324-3p
